Phenotype: Delusion
Species: Homo sapiens
Database: Human Phenotype Ontology gene annotations
Description: A delusion is a fixed false belief held despite evidence to the contrary. The term delusion broadly encompasses all false judgments that possess the following external characteristics to a significant, albeit unspecified, extent: (1) they are held with an exceptional level of conviction, accompanied by an unparalleled subjective certainty; (2) there is an inability to consider alternative experiences or compelling counter-arguments; (3) the content of the belief is impossible.
Identifier: HP:0000746
Synonyms: Delusions
Parent terms: is a Disorder of thought content; is a Abnormal judgment

Genes with this phenotype in their diseases (29):
- JPH3 (junctophilin 3): Huntington disease-like 2 (OMIM:606438)
- ARSA (arylsulfatase A): Metachromatic leukodystrophy, adult form (ORPHA:309271, frequent); Metachromatic leukodystrophy, late infantile form (ORPHA:309256, occasional); Metachromatic leukodystrophy, juvenile form (ORPHA:309263, occasional); 1 more
- SNCA (synuclein alpha): Lewy body dementia (OMIM:127750)
- MTHFR (methylenetetrahydrofolate reductase): schizophrenia (OMIM:181500)
- DISC2 (disrupted in schizophrenia 2): schizophrenia (OMIM:181500)
- TRANK1 (tetratricopeptide repeat and ankyrin repeat containing 1): Kleine-Levin syndrome (ORPHA:33543, occasional)
- GBA1 (glucosylceramidase beta 1): Lewy body dementia (OMIM:127750)
- EIF2B1 (eukaryotic translation initiation factor 2B subunit alpha): leukoencephalopathy with vanishing white matter 1 (OMIM:603896)
- HLA-DQB1 (major histocompatibility complex, class II, DQ beta 1): inherited Creutzfeldt-Jakob disease (OMIM:123400)
- APOL2 (apolipoprotein L2): schizophrenia (OMIM:181500)
- SYN2 (synapsin II): schizophrenia (OMIM:181500)
- PRNP (prion protein (Kanno blood group)): Inherited Creutzfeldt-Jakob disease (ORPHA:282166, occasional); inherited Creutzfeldt-Jakob disease (OMIM:123400); Huntington disease-like 1 (OMIM:603218); 1 more
- CSF1R (colony stimulating factor 1 receptor): leukoencephalopathy, diffuse hereditary, with spheroids 1 (OMIM:221820, 1/3)
- CHI3L1 (chitinase 3 like 1): schizophrenia (OMIM:181500)
- DRD3 (dopamine receptor D3): schizophrenia (OMIM:181500)
- SNCB (synuclein beta): Lewy body dementia (OMIM:127750)
- DAOA (D-amino acid oxidase activator): schizophrenia (OMIM:181500)
- SLC25A13 (solute carrier family 25 member 13): Citrullinemia type II (ORPHA:247585, frequent)
- PLA2G6 (phospholipase A2 group VI): PLA2G6-related neurodegeneration, adult-onset (ORPHA:199351, occasional)
- PSAP (prosaposin): Metachromatic leukodystrophy, adult form (ORPHA:309271, frequent); Metachromatic leukodystrophy, late infantile form (ORPHA:309256, occasional); Metachromatic leukodystrophy, juvenile form (ORPHA:309263, occasional)
- HTR2A (5-hydroxytryptamine receptor 2A): schizophrenia (OMIM:181500)
- C9orf72 (C9orf72-SMCR8 complex subunit): frontotemporal dementia and/or amyotrophic lateral sclerosis 1 (OMIM:105550)
- HTRA1 (HtrA serine peptidase 1): cerebral arteriopathy, autosomal recessive, with subcortical infarcts and leukoencephalopathy 2 (OMIM:600142, 1/1)
- HTT (huntingtin): Huntington disease (ORPHA:399, frequent)
- CYP27A1 (cytochrome P450 family 27 subfamily A member 1): cerebrotendinous xanthomatosis (OMIM:213700)
- RTN4R (reticulon 4 receptor): schizophrenia (OMIM:181500)
- PPP2R2B (protein phosphatase 2 regulatory subunit Bbeta): spinocerebellar ataxia type 12 (OMIM:604326)
- MAN2B1 (mannosidase alpha class 2B member 1): Alpha-mannosidosis, infantile form (ORPHA:309282, occasional); Alpha-mannosidosis, adult form (ORPHA:309288, occasional)
- SLC2A3 (solute carrier family 2 member 3): Huntington disease (ORPHA:399, frequent)
